Transcription factor: SON (SON DNA and RNA binding protein)
Species: Homo sapiens
Database: ChEA3 tissue library, other lower GI
Content: genes co-expressed with the factor in samples of this tissue

Co-expressed genes (300):
CHD2, ZNF471, BPTF, GOLGB1, THADA, ZNF445, NIPBL, BOD1L1, SMG1, KMT2C, TTC17, ATXN3, MDM4, HELB, KLRD1, BAZ2B, CFLAR, NBPF19, ANKHD1, SETD5, PRRC2C, VPS13B, EFHC1, ZNF333, SHPRH,
LCLAT1, UTRN, KMT2A, AGO3, NOPCHAP1, AP000769.1, INTU, NF1, INTS6, ATR, KMT2E, HOOK3, ZNF562, MDN1, POU5F2, BDP1, CFAP69, MACF1, PSME4, ANKRD17, CTD-2554C21.2, VPS13C, SFT2D2, CACNA1D, PLEKHA5,
ARID1B, USP34, GON4L, ZNF264, TPR, SPICE1, RP11-775J23.2, NKTR, ASH1L, MGA, FBXO15, UBR5, USP8, MECOM, AC008072.1, CCDC125, ZNF292, ODF2L, B3GALNT2, RNF138P1, FGF13, AC002400.1, NFX1, KDM5A, RPAP2,
HYDIN2, RESF1, RP11-317B17.4, CLN5, SECISBP2, CCDC30, ATM, SMAD2, CHD6, KYNU, TRIP11, WFDC12, MARK2P8, ZNF347, ZNF37A, ADAM32, SHOC1, SPATA6L, ZBTB20, PCM1, MMS22L, AP004289.1, RP11-474L11.5, SZT2, CYP46A1,
LHFPL5, TIGD1, ADGRA3, PBRM1, NCOR1, ARIH1, REV1, VWA8, ZSCAN30, ZC3H14, HERC4, RP11-177N22.2, CCDC122, CPLANE1, FRK, TASOR2, TEX9, TAS2R13, PDS5B, RP11-124L9.2, RP11-631M6.3, FNDC3B, TTC7B, ZNF26, BLOC1S5-TXNDC5,
CCDC169, SYNE1, RPL9P16, FGFR2, PRDX3P4, ITPR2, EYA3, DOCK7, SFXN2, TMEM14EP, MRTFB, RP1-37M3.8, VIRMA, FOCAD, CCDC172, ICE2, ABI2, TRPS1, SMG1P3, ZNF121, DDHD1, RAB11FIP1P1, CGNL1, ALPK1, SLFN12L,
RP11-86K22.1, ZNF268, MYLK3, RP11-484L7.2, XRCC2, TET2, RP11-420A21.1, RP4-591B8.2, MTAP, GTF2I, PAXIP1, BIRC6, AC004945.1, PPFIBP1, AL138479.3, ZNF587, GOLGA2P5, ZNF704, TRIP12, CYB5R4, KIAA0825, CCDC171, GDAP2, RALGAPA1, AC104058.1,
NSD1, S100PBP, ZFC3H1, RP11-506H20.2, RP11-801G16.2, ATRX, ZNF280D, TP53BP1, GCC2, TRAPPC3L, MBD5, WDFY3, RP11-180P8.4, B4GALNT2, UBE2CP1, NSD3, JMJD1C, LRRC37A2, RP11-315D13.1, BRD10, PRR14L, AKAP9, RP11-809N8.6, SETD2, PSMD10P1,
ALMS1, GADL1, QTRT2, KCNB1, TMC2, RP11-631M21.7, SYNRG, AVL9, TTLL5, MAP3K1, CPSF2, KAT7, RP11-157K17.5, USF3, SCAF11, BTBD7, ARHGEF12, SPG11, EFCAB6, PHF3, MYO9A, RUFY3, ZNF81, TAS2R3, PATJ,
SLC5A3, DDX18P1, RP11-749H20.3, MAPK6P3, CFL1P1, PHF14, SPEN, ZNF638, NUP160, NAIP, RP11-379F4.1, FCRL5, HERC1, ZNF480, ZKSCAN1, MARK3, ARFGEF1, BTLA, PHIP, RNF213, RPL7P14, KIAA0586, ERVW-1, HMGB3P9, ATP6V0E1P1,
LRFN5, ZNF670-ZNF695, SRD5A1, KIAA1958, AL137164.1, ARL4AP1, COA1, CHCHD4P5, USP17L7, CDK13, CRLF3, PHF20L1, NANOGP5, DUTP7, ZBED6, ZNF451, PDHA1P1, PRDM5, DDX18P5, RANBP2, SERPINA10, RPL23AP50, TOGARAM1, OR13D3P, RP11-767N6.2,
VCAN, KANSL1, MON2, ZNF621, PREX2, SETP10, CEP43, RP11-1264N5.1, PIK3C3, UNC80, RP11-182I10.2, NAA25, ZNF431, RP11-351O1.4, PHC3, RP11-329J18.4, KMT5B, KCNV1, RP11-712B9.6, RP11-453N18.1, MYCBP2, KTN1, ADAM28, TAS2R30, ESR1
